Organism: Homo sapiens
Source: Probes & Drugs

Targets (5):
- SLC6A3 (solute carrier family 6 member 3): biochemical pActivity 5.37
- SIGMAR1 (sigma receptor chaperone 1): biochemical pActivity 6.01
- CYP2C9 (cytochrome P450 family 2 subfamily C member 9): biochemical pActivity 4.96
- GRM2 (glutamate metabotropic receptor 2): allosteric modulator; biochemical pActivity 7.8; cellular pActivity 7.6
- CYP2C19 (cytochrome P450 family 2 subfamily C member 19): biochemical pActivity 4.7

Compound: JNJ-42153605
